# ZXDC (ZXD family zinc finger C)

Organism: Homo sapiens
Source: ChEA3 tissue library, skin
Content: genes co-expressed with the factor in samples of this tissue

Co-expressed genes (300):
CICP14, CSPG4P10, NUTM2G, RP11-98J23.1, PAQR6, WASH5P, OR8F1P, GRAMD4P4, SLC6A10P, AL589743.1, CES3, DNHD1, FLRT1, PRR12, CACNB1, RP11-1023L17.2, NPHP4, VENTXP5, HERC2P3, UBR4, RP11-506H20.2, ACKR5, SNX18P12, PRPF40B, RP11-308D16.2,
CCNL2, TBC1D8, RNASEH1P1, ANKMY1, FAR2P4, HEATR9, SHC2, DNM1P51, KCNC3, TRRAP, PHKA1P1, AQP7, MED9, ESPNP, RP11-392E22.9, MROH5, RP11-848G14.5, IGHVIV-44-1, RP3-465N24.5, RP11-756P10.1, AC130360.7, HUWE1, TLR9, DPY19L2P2, CRIPTOP5,
URB1, CICP8, RP11-1236K1.8, RP11-361M10.3, NDUFA3P3, MEGF11, MESP1, MAU2, CLEC4GP1, RP11-478C6.1, BPIFA4P, RP11-203M5.6, GOLGA2P7, RP11-293A21.2, CTRB1, NANOGP6, AC026150.6, CEACAMP5, GP1BA, ERVW-1, LINGO4, MUC2, MTCO1P30, TRPM5, MYH13,
LCNL1, CTC-422A18.1, FGF21, FOXI2, RP1-13D10.2, RP11-432M8.5, ZNF847P, ZNF767P, CEACAM20, AC017028.1, REG1A, RP11-548K12.5, OR2L9P, GPR152, RPS12P10, MOXD2P, AC079325.6, USP17L11, CAPNS1P1, RP11-386M24.5, SBK3, ENPP7P9, CDK2AP2P2, TEX14BP, RP11-1379J22.7,
RP11-529A4.12, OPN1LW, IGHV1OR16-1, TNP2, PROP1, CICP24, C20orf173, IGHD3-16, RTP1, IMMP1LP3, OR2A12, TSPY13P, CTD-2358C21.2, SPAG11A, AC109344.1, ASB10, COX6B1P2, UBQLN1P1, KLF2P3, RP11-232A1.2, VENTXP7, CTA-369K23.1, RP4-630C24.1, AP005242.1, TSPY1,
RP11-368J21.4, AC005626.3, RP11-81A1.8, REG3A, WFDC9, CELA1, AC016696.1, TBATA, RP11-597A11.3, EFCAB8, CLUHP1, RP5-1014O16.9, RP11-88L20.1, GPR139, C7orf33, CD177P1, OR2M5, PABPC1P8, FEM1AP4, RP11-40B20.1, RP5-1014O16.1, SIGLECL1, MLLT6, RBMY2XP, TRPC6P1,
SLC25A20P1, CTC-369M3.1, RP11-131M6.3, IL31, AP000889.1, MARK2P14, LLNLR-304A6.2, RP11-627K11.5, CCDC87, OR8I1P, PRR23D1, CACNG3, WASF1P1, DCAF8, HBBP1, RP11-688D15.2, CICP17, NXPE2P1, NBPF21P, NSUN5P1, AC090774.2, SAGE4P, ARAFP1, YBX1P5, HTR6,
NXPH3, CDC14C, GP9, PHB1P20, TUBA5P, AC026369.1, IGKV1D-37, MUC13, PTBP1P, MTCO1P52, OR2AE1, AF146191.8, FKBP4P8, RP11-399L7.3, OR1P1, RP11-598O8.1, MRPS16P2, IRF5P1, RP11-294C11.7, DUX4L16, RPL6P5, RP11-775E10.1, OR4A13P, AC243790.1, FAM90A24,
CH507-9B2.2, OR10C1, GRAP2, DUX4L52, RP11-8L8.1, RP11-393N21.1, GOLGA8Q, RP11-420K14.2, RP11-747H12.1, CH507-254M2.6, MEP1AP4, MTCO2P32, SRMP1, OR5G1P, TSPY8, GABRB2, OR10D5P, AC018865.5, RP5-1025A1.2, RP11-147B8.4, TSPY11P, PRR23D2, PRSS29P, ATP6V1G1P2, CIB3,
PGBD4P1, OR2T7, OR5J1P, SIX6, HECTD4, AC136616.3, EVX1, FAM27D1, ATP5F1AP4, NANOS2, KLK3, KRT18P16, ALOX15P2, RP11-438O11.1, OR5B2, TRBV15, RP11-632K21.6, OR56A4, TRPC7, TKTL2, CTD-2557P19.4, RBMY1A1, RP11-134E15.1, RP11-206P5.2, ANHX,
GLDCP1, RP3-406A7.1, CT476828.21, CT476828.5, AC018712.2, GRPEL2P3, DMP1, CTD-2267D19.7, MC3R, SLC29A4P2, SALL1P1, RP3-369A17.2, RP11-670N15.2, HTR3C, ANKRD60, CLUHP5, ARHGAP23P1, OR13A1, RP11-419N10.5, CTC-260E6.7, SPANXN1, HCG4P7, AC136616.1, RP11-12A20.8, MMP26,
RPS29P26, RP11-293F5.8, TSPY12P, PGA4, CACNG2, ISM2, MZF1, LL22NC03-84E4.13, IGKV2-23, PARP6, TUBB7P, OR52U1P, KRTAP10-5, RP11-632K20.6, REG4, RP1-202I21.3, FOXO3B, REG3G, SIGLEC28P, NR2C2, PHF2P2, RP11-14I2.2, OR8D4, TTTY25P, KLC1
